# regulation of membrane depolarization during action potential

Organism: Homo sapiens
Source: Gene Ontology annotations
Aspect: biological process
Evidence codes: IDA direct assay; IEA electronic annotation

Any process that modulates the rate, frequency or extent of membrane depolarization during an action potential. Membrane depolarization is the process in which membrane potential changes in the depolarizing direction from the resting potential.

Genes annotated directly (2):
- CLCN2 (chloride voltage-gated channel 2): involved in, IEA
- PTPN3 (protein tyrosine phosphatase non-receptor type 3): involved in, IDA PMID:16930557

Further genes annotated to more specific terms (5):
- SLMAP (sarcolemma associated protein)
- CAV3 (caveolin 3)
- MIR208A (microRNA 208a)
- RANGRF (RAN guanine nucleotide release factor)
- ANK3 (ankyrin 3)

Identifier: GO:0098902
Parent terms: is a regulation of membrane depolarization
Regulates: regulates membrane depolarization during action potential
Child terms with annotated genes: regulation of membrane depolarization during cardiac muscle cell action potential (5)
